# otitis media

Organism: Saccharomyces cerevisiae S288C
Source: Alliance of Genome Resources disease annotations
Evidence codes: IEA electronic annotation

A otitis which involves inflammation of the middle ear.

Associated genes (5):
- CTA1 (catalase A): marker via orthology, IEA based on Cat (Rno)
- CTT1 (catalase T): marker via orthology, IEA based on Cat (Rno)
- NPP1 (nucleotide diphosphatase/phosphodiesterase NPP1): implicated via orthology, IEA based on Enpp1 (Mmu)
- NPP2 (nucleotide diphosphatase/phosphodiesterase NPP2): implicated via orthology, IEA based on Enpp1 (Mmu)
- RPL38 (60S ribosomal protein eL38 RPL38): implicated via orthology, IEA based on Rpl38 (Mmu)

Identifier: DOID:10754
Synonyms: A2ML1-RELATED CONDITION; COME/ROM; Middle Ear Inflammation; OMS
Parent terms: is a middle ear disease; is a Otitis
